mitochondrion distribution (GO:0048311)
Rattus norvegicus, miEAA, GO Annotations indirect mature

microRNAs (1):
rno-miR-1-3p
